# alpha-1,3-mannosyltransferase activity

Organism: Sus scrofa
Source: Gene Ontology annotations
Aspect: molecular function
Evidence codes: IBA biological aspect of ancestor; IEA electronic annotation

Catalysis of the transfer of a mannose residue to an oligosaccharide, forming an alpha-(1->3) linkage.

Genes annotated directly (1):
- ALG2 (ALG2 alpha-1,3/1,6-mannosyltransferase): enables, IBA; IEA

Further genes annotated to more specific terms (1):
ALG3

Identifier: GO:0000033
Parent terms: is a mannosyltransferase activity
Child terms with annotated genes: GDP-Man:Man(1)GlcNAc(2)-PP-Dol alpha-1,3-mannosyltransferase activity (1); dol-P-Man:Man(5)GlcNAc(2)-PP-Dol alpha-1,3-mannosyltransferase activity (1)
